Chiasma
Homo sapiens, Enrichr library Jensen COMPARTMENTS

Set type: proteins located in a subcellular compartment
Resource: http://compartments.jensenlab.org/

Genes (116):
ADAMTS2 ADARB1 ADH1A AK1 AKAP13 ALLC APBA1 AQP4 AURKB AVP BLM BUB1B CACNA1F CACNA1H CBLIF CBX5 CCL21 CCNB1IP1 CDC16 CDC23 CDC27 CHAT CLCN2 CNP CRABP1
CRH DMC1 DTNA EDC4 ENPP3 ESPL1 EXT1 F11 GABRA1 GABRB3 GJB6 GML GNS GPI GPR101 GRM1 GZMM H2AX H3-3A H3-3B HFM1 HMX3 INA KIF2C KRT10
LARGE2 LAX1 MBP MEN1 MLH1 MSH4 MSH5 MUS81 NF1 NF2 NKX1-1 NKX1-2 NOVA1 NPTX2 NRP1 NTN1 NYX OTX2 OXT PAX2 PAX6 PDS5A PEG3 PGM1 POMC
PRINS PRL PYDC1 RAD18 RAD51 RAX RBBP8 RCN1 RECQL RECQL5 RHOJ RNF212 RREB1 SCGB1D4 SFR1 SIL1 SIX3 SIX6 SLC12A3 SLC39A1 SLC39A2 SLC39A4 SMC1A SMC1B SMC3
SOX3 SPEG SPO11 SRY SST STAG3 SYCP3 TFPI TLN1 TRI-AAT9 TRIM37 TRIP13 UBL4A UNC5A VAX1 VPS13A
